# Accessory olfactory bulb, mitral layer

Organism: Mus musculus
Source: Enrichr library Allen Brain Atlas
Set type: genes expressed above or below the brain average in a brain structure
Resource: http://www.brain-map.org/

Up-regulated or higher (301):
Abcd3, Abt1, Acvr2b, Adamts19, Adamts5, Adra1a, Agbl2, Aldh3b1, Aldob, Alox15, Alx4, Amhr2, Amigo1, Ankrd1, Ankrd23, Ano6, Apc, Arhgap6, Arid1a, Art1, Bard1, Bend7, Bmp10, Bpi, Bpifa2,
Bpifb6, Brms1, Bub1b, C10ORF2, C11ORF85, C11ORF96, C15ORF39, C16ORF95, C1d, C1ORF185, C1qtnf6, C2ORF57, C6ORF118, C9ORF171, Cacng5, Camsap3, Capn10, Capn6, Cask, Ccdc57, Ccdc88a, Ccna2, Cd300ld, Cd79b, Cdhr1,
Cdkn1b, Cemip2, Cep170, Chic2, Chrna10, Chsy1, Ciao2a, Cic, Cimap1c, Clca2, Clcn1, Col24a1, Cpa6, Cpsf4, Crx, Csdc2, Csn3, Ctbp2, Ctbs, Ctnna3, CXORF23, Ahrr, Cyp20a1, Cyp8b1, Dact1,
Dclk2, Dclre1c, Dcx, Cr2, Dll1, Dock5, Dpp4, E2f5, Efcab5, Efna4, Ehf, Entpd8, Eomes, Eya3, Fam184a, Fam20c, Fancl, Fcrla, Fgf4, Fgfrl1, Filip1l, Foxn4, Gabrr1, Gabrr2, Gata5,
Gatc, Ghdc, Gng4, Gngt1, Gngt2, Gpr141, Gpr149, Gpr19, Gprc5b, Gpsm1, Grip2, Gsx1, Gucy2f, H1f3, Hat1, Haus6, Hdac5, Heyl, Hoxa10, Htr7, Hus1, Ift140, Ift27, Ift74, Igsf3,
Il1b, Il1rn, Il20rb, Il6, Incenp, Inhba, Inppl1, Ipo13, Itga1, Itpr2, Kank3, Kcnb2, Kcnh5, Kcnk5, Kdelr2, Kdm6a, Kif26a, Kif2a, Klk9, Lama3, Lgr5, Lgr6, Lmln, Lmnb2, Lonrf3,
Lrch2, Lrfn3, Lrp2, Map3k1, Mapkbp1, Marveld2, Mcub, Mdh1b, Med11, Metap1d, Mettl27, Ms4a13, Msl3, Mto1, Mxd3, Mycbp, Myo1g, Ncapg2, Nfatc3, Nmb, Npc1l1, Npffr2, Nphp1, Nsd2, Ntn3,
Nup107, Nup205, Or10v1, Otx1, Pacsin2, Panx1, Pax6, Pcbp3, Pcdh18, Pcdha10, Pcdha4, Pcdha6, Pcdha9, Pcdhb5, Pcdhga10, Pcdhga9, Pdlim5, Pelo, Pglyrp3, Phf2, Phf6, Pigl, Pitpnm3, Pkhd1l1, Pkp1,
Plcb2, Plekha2, Plin1, Polr2c, Pou3f4, Ppfibp1, Ppm1j, Prdm1, Prim1, Prokr2, Prpf4b, Ptbp1, Ptger2, Qrfp, Rab8a, Rac2, Rad17, Radil, Rapgef6, Rasa2, Rassf8, Rbm44, Rfx1, Rgr, Rinl,
Rnasel, Rps27l, Rps6ka5, Runx1t1, Rusc1, S1pr3, Sack1b, Sall1, Sarnp, Scgn, Selp, Senp7, Serinc5, Sertad4, Sestd1, Sh3bp4, Shkbp1, Slc12a1, Slc12a9, Slc22a14, Slc22a3, Slc37a1, Slco4c1, Smarcad1, Smyd1,
Snai3, Snapc5, Sntg2, Sos2, Sox4, Sp8, Spag11b, Syk, Syt10, Syvn1, Tab1, Tafa3, Tbx21, Tceal7, Tfcp2l1, Tgm6, Tjp1, Tlr2, Tm7sf3, Tmem39b, Tmpo, Tmprss15, Tph1, Trem1, Trim24,
Trp53inp1, Trpm1, Tshz1, Ubd, Ube2e3, Uhrf2, Upf3b, Vax1, Vipr2, VN1R4, Vsig2, Wdfy1, Wiz, Xrcc3, Ydjc, Zbtb12, Zbtb5, Zbtb7c, Zfat, Zfp202, Zfp516, Zfp583, ZNF205, ZNF267, ZNF274,
ZNF799

Down-regulated or lower (300):
Abhd14b, Abhd15, Acsl1, ACSM2A, Acsm3, Adam23, Adamts2, Adgrl2, Agrn, Agrp, Ak8, Akr7a5, Alas1, Aldh1l1, Anapc4, Ankmy2, Ankrd24, Ankrd28, Ankrd33, Anxa9, Arl6ip4, Armc9, Arr3, Aspg, Tat,
Atg4b, Atl3, Atp4a, Atp5if1, Atp5mc3, Atp5po, Atp8a2, B4galt3, Btd, C12ORF10, C17ORF53, Cabp7, Cacna2d3, Carmil3, Ccdc136, Ccdc137, Ccdc28a, Cct8, CCT8L2, Cd1d1, Cd83, Chlsn, Chrna4, Ciao1, Clic6,
Cmtm4, Cnr1, Col15a1, Commd5, Coq7, Cox7a2l, Cpeb2, Crat, Creb3l1, Creb3l3, Crlf2, Ctps1, Ctsb, Cyp26b1, Dbnl, Dctn2, Ddx52, Dgkq, Dip2a, Dnaja2, Dnali1, Dym, Dync1li1, E2f1, E2f6,
Ears2, Ecel1, Eef2, Efemp2, Eif4a3, Elmod1, Emcn, Eml6, Endod1, Enpp5, Entpd3, Entpd6, Entrep1, Ets1, Exosc4, F3, Fam149a, Fam199x, Fam20b, Fgf13, Fgl1, fh, Flt3, Folr2, Fzr1,
Galr1, Gas1, Gas6, Gast, Gfra1, Ghitm, Glo1, Glra2, Gnas, Gnpat, Gpr108, Gpr137, Gps1, Gramd1a, Grin3a, Gtf3c2, Hapln4, Hcn2, Hcrtr1, Hdac8, Hgsnat, Hmox2, Hmx3, Hoxc9, Hoxd9,
Hspb7, Hspd1, Htr1b, Htr2c, Il17b, Il33, Impg1, Insl5, Ints9, Iqsec1, Irf9, Kazn, Kcnab1, Kcnj16, Kdm4d, KIAA0020, KIAA0391, Kif22, Klc2, Klf7, Lamtor2, Ldlr, Lmna, LOC100130301, Loxl3,
Lynx1, Lypd6b, Magel2, Mapk9, Mark4, Mblac2, Mcrip2, Mdfi, Mdh2, Megf11, Mfap2, Mfsd6, Mif, Mki67, Mlana, Mmaa, Morc1, Mpnd, Mrpl35, Mrps35, Msl1, Mttp, Mul1, Mus81, Mycbpap,
Myo1c, Nap1l2, Ndn, Ndufa6, Ndufs8, Ndufv2, Nefh, Nefl, Nfkbie, Nit2, Nmrk2, Myc, Npbwr1, Ntan1, Ntrk1, Nup43, Nus1, Omg, Or4m1, Orc3, Osbpl6, Padi6, Pafah1b1, Pak3, Pcyox1,
Pdcl3, Pgm2l1, Phospho2, PIH1D3, Pkm, Plin5, Pllp, Pnpo, Polr2m, Pou2af1, Ppa1, Psmc1, Pstpip2, Ptchd3, Pvalb, Rab11fip5, Rab27b, Rabl2, Ranbp6, Rec8, Reep5, Rela, Resp18, Ripply3, Rnf115,
Rnh1, Rpl24, Rpl26, Rpp40, Rps15, Rps21, Rps24, Rrp12, Scnn1g, Sdk1, Sema7a, Septin10, Serping1, Sfn, Shisa2, Shmt1, Slc24a2, Slc25a11, Slc25a34, Slc29a1, Slc35b2, Slc38a4, Slc39a14, Slc4a2, Smarca2,
Sncg, Sntn, Specc1, Spint1, Srsf11, Sst, St8sia4, Stk32a, Stmn3, Stmn4, Syngr3, Syt2, Syt3, Taf13, Tapt1, Tbc1d7, Tbcb, Tfcp2, Tm2d3, Tmed4, Tmem186, Tmem219, Tmprss4, Tnfrsf12a, Tppp3,
Trabd, Trim28, Trim3, Trim42, Tsc22d4, Tymp, Ube2u, Uchl5, Vdac3, Vps28, Vwa1, Washc1, Wnt2b, Ywhah, Ywhaq, Ywhaz, Zfp263, Zfp341, Zfp423, Zfp521, Zfyve19, ZNF665, Znrf4, Zscan22, Zswim1
